Organism: Homo sapiens
Source: MSigDB 2026.2.Hs, GO biological process

Members (32):
PGAP4, SLC30A5, CWH43, PIGC, PIGO, PIGS, PIGP, PIGU, PIGB, DPM1, PIGF, PIGX, GPAA1, MPPE1, PIGH, PGAP3, PIGV, PIGN, PIGG, PIGL, PIGY, PIGT, PGAP2, PIGM, PIGW,
PIGZ, DPM2, PIGA, PIGQ, PGAP1, ARV1, PIGK

Gene list: GOBP_GPI_ANCHORED_PROTEIN_BIOSYNTHESIS
GPI anchored protein biosynthesis
Exact source: GO:0180046
